Organism: Homo sapiens
Source: Harmonizome dataset COMPARTMENTS Curated Protein Localization Evidence Scores
Set type: cellular component
Association: protein-cellular component associations by integrating evidence from manual literature curation
Measurement: association by literature curation

Genes (27):
MGA, PELP1, RUVBL1, RUVBL2, KAT8, SENP3, KMT2A, PRPF31, E2F6, RBBP5, INO80C, MAX, RNF2, CHD8, KANSL1, BACC1, PHF20, TEX10, WDR5, TAF7, TAF6, TAF4, TAF1, TAF9, MCRS1,
LAS1L, HCFC1

Gene set: mll1/2 complex
A protein complex that can methylate lysine-4 of histone H3, and which contains either of the protein subunits MLL1 or MLL2 in human, or equivalent in other species. (Gene Ontology, GO_0044665)
